Organism: Homo sapiens
Source: GenCC gene-disease validity submissions

Genes (1):
- SLC25A12 (solute carrier family 25 member 12): moderate (autosomal recessive, Ambry Genetics); strong (autosomal recessive, Labcorp Genetics (formerly Invitae)) PMID:19641205 PMID:20015484; supportive (autosomal recessive, Orphanet) PMID:19641205; strong (autosomal recessive, PanelApp Australia) PMID:19641205 PMID:24515575

Disease: developmental and epileptic encephalopathy, 39
Identifier: MONDO:0013056
